nucleotide-sugar metabolic process
Gallus gallus, Gene Ontology annotations

The cellular chemical reactions and pathways involving nucleotide-sugars, any nucleotide-carbohydrate in which the distal phosphoric residue of a nucleoside 5'-diphosphate is in glycosidic linkage with a monosaccharide or monosaccharide derivative.

Identifier: GO:0009225
Synonyms: nucleotide-sugar metabolism
Parent terms: is a nucleoside phosphate metabolic process; is a carbohydrate derivative metabolic process
Child terms with annotated genes: UDP-alpha-D-glucose metabolic process (5); UDP-N-acetylglucosamine metabolic process (6); nucleotide-sugar biosynthetic process (19); UDP-N-acetylgalactosamine metabolic process (2); GDP-mannose metabolic process (7); UDP-D-xylose metabolic process (1); GDP-L-fucose metabolic process (6); CMP-N-acetylneuraminate metabolic process (2); UDP-glucuronate metabolic process (2)
Aspect: biological process
Evidence codes: IBA biological aspect of ancestor; IEA electronic annotation

Genes annotated directly (2):
- PARG (poly(ADP-ribose) glycohydrolase): involved in, IBA
- TGDS (TDP-glucose 4,6-dehydratase): involved in, IEA

Further genes annotated to more specific terms (28):
- GNPNAT1 (glucosamine-phosphate N-acetyltransferase 1)
- UGGT2 (UDP-glucose glycoprotein glucosyltransferase 2)
- SLC35C1 (solute carrier family 35 member C1)
- FUK (fucokinase)
- FPGT (fucose-1-phosphate guanylyltransferase)
- CSGALNACT1 (chondroitin sulfate N-acetylgalactosaminyltransferase 1)
- GFUS (GDP-L-fucose synthase)
- FUT8 (fucosyltransferase 8)
- UGP2 (UDP-glucose pyrophosphorylase 2)
- GFPT1 (glutamine--fructose-6-phosphate transaminase 1)
- GALT (galactose-1-phosphate uridylyltransferase)
- GNE (glucosamine (UDP-N-acetyl)-2-epimerase/N-acetylmannosamine kinase)
- GMPPA (GDP-mannose pyrophosphorylase A)
- UXS1 (UDP-glucuronate decarboxylase 1)
- UAP1L1 (UDP-N-acetylglucosamine pyrophosphorylase 1 like 1)
- CMAS (cytidine monophosphate N-acetylneuraminic acid synthetase)
- UAP1 (UDP-N-acetylglucosamine pyrophosphorylase 1)
- PMM1 (phosphomannomutase 1)
- PGM3 (phosphoglucomutase 3)
- GMDS (GDP-mannose 4,6-dehydratase)
- UGGT1 (UDP-glucose glycoprotein glucosyltransferase 1)
- PMM2 (phosphomannomutase 2)
- MPI (mannose phosphate isomerase)
- NANP (N-acetylneuraminic acid phosphatase)
- EXTL2 (exostosin like glycosyltransferase 2)
- GMPPB (GDP-mannose pyrophosphorylase B)
- ENTPD5 (ectonucleoside triphosphate diphosphohydrolase 5)
- UGDH (UDP-glucose 6-dehydrogenase)
